Regulon: MYB33 binding targets (part 1 of 3)
Species: Arabidopsis thaliana
Database: Plant Cistrome DAP-seq (O'Malley et al. 2016)
Family: MYB
Product: myb domain protein 33
GEO sample: GSM1925438
Assay: DAP-seq on native, methylated leaf genomic DNA
Peaks: 22513
Target rule: peak summit from 1,000 bp upstream to 200 bp downstream of the gene start

Genes with a peak near their start (6936):
2A6, 3BETAHSD/D2, 3xHMG-box1, 3xHMG-box2, 4CL3, 5PTASE11, 5PTase12, 5PTASE13, 5PTase14, A/N-InvD, A/N-InvF, AAC1, AACT1, AAE18, AAE3, AAK6, AAP6, AAP7, AAPT1, AAT, AAT1, ABA2, ABCB12, ABCB25, ABCB28,
ABCB29, ABCB6, ABCB9, ABCC1, ABCE1, ABCE3, ABCG1, ABCG11, ABCG13, ABCG14, ABCG15, ABCG18, ABCG19, ABCG21, ABCG23, ABCG27, ABCG28, ABCG29, ABCG30, ABCG32, ABCG34, ABCG4, ABCG43, ABCG6, ABCI13,
ABCI14, ABCI8, ABI1, ABIL2, ABS2, ACA10, ACA4, ACA6, ACA8, ACA9, ACBP1, ACBP5, ACBP6, ACD11, ACHT1, ACHT3, ACHT4, ACI1, ACLA-1, ACLA-2, ACLB-2, ACO1, ACP1, ACP2, ACR10,
ACR3, ACR7, ACR8, ACS10, ACS7, ACT11, ACT3, ACT7, ACX3, ACX6, ADF2, ADF4, ADF5, ADG1, ADK1, ADS1, ADT6, AFB2, AFP1, AFR, AGAL1, AGC2-1, AGD11, AGD5, AGD6,
AGD7, AGD8, AGF1, AGL18, AGL30, AGL31, AGL41, AGL49, AGL52, AGL54, AGL65, AGL75, AGL77, AGL79, AGL81, AGL82, AGL83, AGL89, AGL91, AGL94, AGL97, AGO1, AGO2, AGO7, AGO9,
AGP15, AGP17, AGP2, AGP20, AGP22, AGP23, AGP7, AHA10, AHG11, AHL18, AHP1, AHP5, AIL6, AIP2, AIP3, AIR9, AKN2, AKR4C8, AL2, ALA3, ALATS, ALDH3F1, ALDH7B4, ALE2, ALF5,
ALKBH2, ALN, ALP, alpha-ADR, ALPHA-SNAP2, ALY2, AMS, AMSH3, AMY2, AMY3, ANAC087, ANL2, ANN6, ANNAT8, ANX1, ANX2, AO, AO4, AOC1, AOP1, AOS, AOX1A, AP1, APC1, APC10,
APC8, APD1, APD2, APG5, APG7, APL, APL1, APL3, APO2, APR2, APR3, APRL7, APRR4, APS4, APT1, APT4, APTX, APX1, APX3, APX5, APX6, APY1, AR192, ARA-2, ARA12,
ARABIDILLO-2, ARAC1, ARD1, ARD3, ARF1, ARF11, ARF17, ARF18, ARF19, ARF8, ARFA1B, ARFA1F, ARGAH2, ARI1, ARI11, ARI16, ARI8, ARK3, ARL1, ARO3, ARP4A, ARP6, ARP8, ARPC3, ARR15,
ARR6, ArRABA1h, ARSK1, ASA1, ASD1, ASF1B, ASG1, ASG8, ASIL2, ASML2, ASP3, ASPGB1, ASY1, ASY2, AT-HSFA5, AT-HSFA7B, AT-P4H-1, AT1G01100, AT1G01115, AT1G01130, AT1G01210, AT1G01225, AT1G01250, AT1G01270, AT1G01350,
AT1G01450, AT1G01453, AT1G01640, AT1G01660, AT1G01710, AT1G01830, AT1G01890, AT1G01980, AT1G02060, AT1G02110, AT1G02190, AT1G02260, AT1G02330, AT1G02540, AT1G02550, AT1G02590, AT1G02760, AT1G02810, AT1G02813, AT1G02816, AT1G02890, AT1G02990, AT1G03070, AT1G03106, AT1G03180,
AT1G03200, AT1G03240, AT1G03290, AT1G03320, AT1G03370, AT1G03510, AT1G03515, AT1G03820, AT1G03935, AT1G03982, AT1G04140, AT1G04171, AT1G04230, AT1G04300, AT1G04330, AT1G04380, AT1G04420, AT1G04425, AT1G04430, AT1G04470, AT1G04480, AT1G04490, AT1G04500, AT1G04501, AT1G04560,
AT1G04590, AT1G04680, AT1G04770, AT1G04800, AT1G04810, AT1G04840, AT1G04850, AT1G04880, AT1G05040, AT1G05150, AT1G05170, AT1G05205, AT1G05210, AT1G05220, AT1G05290, AT1G05310, AT1G05320, AT1G05330, AT1G05350, AT1G05430, AT1G05450, AT1G05615, AT1G05650, AT1G05660, AT1G05770,
AT1G05780, AT1G05785, AT1G05790, AT1G05840, AT1G05920, AT1G05925, AT1G06137, AT1G06148, AT1G06240, AT1G06250, AT1G06320, AT1G06480, AT1G06550, AT1G06630, AT1G06690, AT1G06790, AT1G06840, AT1G06860, AT1G06980, AT1G07020, AT1G07190, AT1G07473, AT1G07476, AT1G07480, AT1G07485,
AT1G07990, AT1G08110, AT1G08120, AT1G08160, AT1G08165, AT1G08170, AT1G08180, AT1G08340, AT1G08610, AT1G08760, AT1G08790, AT1G08900, AT1G08910, AT1G08950, AT1G09026, AT1G09040, AT1G09060, AT1G09160, AT1G09245, AT1G09260, AT1G09280, AT1G09400, AT1G09410, AT1G09460, AT1G09510,
AT1G09680, AT1G09794, AT1G09870, AT1G09890, AT1G09900, AT1G10020, AT1G10090, AT1G10100, AT1G10110, AT1G10120, AT1G10220, AT1G10300, AT1G10320, AT1G10330, AT1G10490, AT1G10530, AT1G10586, AT1G10588, AT1G10610, AT1G10652, AT1G10657, AT1G10660, AT1G10740, AT1G10800, AT1G10810,
AT1G10900, AT1G11010, AT1G11020, AT1G11030, AT1G11060, AT1G11070, AT1G11100, AT1G11110, AT1G11160, AT1G11170, AT1G11200, AT1G11320, AT1G11330, AT1G11340, AT1G11360, AT1G11380, AT1G11620, AT1G11700, AT1G11710, AT1G11730, AT1G11800, AT1G11810, AT1G11820, AT1G11900, AT1G12030,
AT1G12100, AT1G12244, AT1G12310, AT1G12320, AT1G12330, AT1G12340, AT1G12390, AT1G12450, AT1G12451, AT1G12460, AT1G12540, AT1G12590, AT1G12600, AT1G12650, AT1G12665, AT1G12760, AT1G12805, AT1G12810, AT1G12850, AT1G12855, AT1G12870, AT1G12960, AT1G13000, AT1G13010, AT1G13195,
AT1G13350, AT1G13460, AT1G13570, AT1G13608, AT1G13609, AT1G13630, AT1G13780, AT1G13810, AT1G13820, AT1G13830, AT1G13840, AT1G13910, AT1G13970, AT1G14170, AT1G14180, AT1G14190, AT1G14260, AT1G14270, AT1G14450, AT1G14455, AT1G14580, AT1G14688, AT1G14820, AT1G14910, AT1G14940,
AT1G14960, AT1G15060, AT1G15120, AT1G15165, AT1G15170, AT1G15190, AT1G15280, AT1G15370, AT1G15420, AT1G15430, AT1G15530, AT1G15540, AT1G15600, AT1G15620, AT1G15640, AT1G15650, AT1G15730, AT1G15740, AT1G15757, AT1G15800, AT1G15810, AT1G15830, AT1G15850, AT1G15860, AT1G15870,
AT1G16000, AT1G16020, AT1G16040, AT1G16080, AT1G16100, AT1G16210, AT1G16310, AT1G16320, AT1G16360, AT1G16450, AT1G16480, AT1G16489, AT1G16500, AT1G16635, AT1G16650, AT1G16770, AT1G16820, AT1G16825, AT1G16950, AT1G16960, AT1G17300, AT1G17450, AT1G17540, AT1G17545, AT1G17630,
AT1G17780, AT1G18170, AT1G18265, AT1G18390, AT1G18470, AT1G18530, AT1G18560, AT1G18680, AT1G18745, AT1G18810, AT1G18820, AT1G18980, AT1G19110, AT1G19115, AT1G19140, AT1G19170, AT1G19190, AT1G19200, AT1G19310, AT1G19376, AT1G19380, AT1G19397, AT1G19470, AT1G19485, AT1G19600,
AT1G19620, AT1G19650, AT1G19660, AT1G19680, AT1G19690, AT1G19715, AT1G19750, AT1G19840, AT1G19880, AT1G19930, AT1G19968, AT1G19970, AT1G19980, AT1G20040, AT1G20060, AT1G20150, AT1G20220, AT1G20320, AT1G20470, AT1G20480, AT1G20540, AT1G20720, AT1G20730, AT1G20816, AT1G20820,
AT1G20823, AT1G20880, AT1G20920, AT1G21010, AT1G21065, AT1G21326, AT1G21510, AT1G21530, AT1G21540, AT1G21630, AT1G21670, AT1G21722, AT1G21740, AT1G21770, AT1G21800, AT1G21810, AT1G21864, AT1G21920, AT1G21925, AT1G21928, AT1G21930, AT1G21950, AT1G21990, AT1G22000, AT1G22067,
AT1G22180, AT1G22230, AT1G22460, AT1G22470, AT1G22490, AT1G22540, AT1G22550, AT1G22600, AT1G22610, AT1G22651, AT1G22700, AT1G22720, AT1G22730, AT1G22750, AT1G22800, AT1G22885, AT1G22890, AT1G22960, AT1G22980, AT1G23030, AT1G23240, AT1G23350, AT1G23450, AT1G23670, AT1G23680,
AT1G23710, AT1G23780, AT1G23880, AT1G23890, AT1G24140, AT1G24160, AT1G24330, AT1G24485, AT1G24560, AT1G24575, AT1G24610, AT1G25240, AT1G25320, AT1G25360, AT1G25370, AT1G25375, AT1G25400, AT1G25460, AT1G25520, AT1G25570, AT1G26090, AT1G26100, AT1G26180, AT1G26208, AT1G26218,
AT1G26370, AT1G26420, AT1G26430, AT1G26490, AT1G26500, AT1G26550, AT1G26590, AT1G26620, AT1G26650, AT1G26720, AT1G26761, AT1G26940, AT1G27030, AT1G27050, AT1G27090, AT1G27120, AT1G27160, AT1G27180, AT1G27200, AT1G27300, AT1G27461, AT1G27530, AT1G27550, AT1G27570, AT1G27660,
AT1G27850, AT1G28090, AT1G28120, AT1G28160, AT1G28280, AT1G28281, AT1G28350, AT1G28500, AT1G28570, AT1G28680, AT1G28760, AT1G28780, AT1G28790, AT1G28815, AT1G28850, AT1G28860, AT1G28870, AT1G28880, AT1G28890, AT1G29000, AT1G29060, AT1G29090, AT1G29110, AT1G29220, AT1G29240,
AT1G29430, AT1G29480, AT1G29550, AT1G29760, AT1G29770, AT1G29785, AT1G29790, AT1G29830, AT1G29850, AT1G30050, AT1G30080, AT1G30160, AT1G30170, AT1G30290, AT1G30300, AT1G30430, AT1G30440, AT1G30590, AT1G30600, AT1G30720, AT1G30755, AT1G30780, AT1G30800, AT1G30860, AT1G30870,
AT1G30890, AT1G30930, AT1G31080, AT1G31390, AT1G31450, AT1G31500, AT1G31510, AT1G31540, AT1G31550, AT1G31730, AT1G31772, AT1G31875, AT1G31910, AT1G31920, AT1G31990, AT1G32020, AT1G32172, AT1G32250, AT1G32415, AT1G32430, AT1G32520, AT1G32530, AT1G32730, AT1G32810, AT1G32920,
AT1G32970, AT1G32975, AT1G33110, AT1G33170, AT1G33230, AT1G33265, AT1G33470, AT1G33480, AT1G33500, AT1G33530, AT1G33590, AT1G33612, AT1G33780, AT1G33790, AT1G33811, AT1G33820, AT1G33850, AT1G33870, AT1G33930, AT1G34050, AT1G34160, AT1G34200, AT1G34220, AT1G34300, AT1G34315,
AT1G34360, AT1G34418, AT1G34480, AT1G34575, AT1G34640, AT1G34770, AT1G35180, AT1G35181, AT1G35220, AT1G35290, AT1G35340, AT1G35420, AT1G35510, AT1G35537, AT1G35780, AT1G35830, AT1G35890, AT1G36320, AT1G36942, AT1G36970, AT1G42470, AT1G42480, AT1G42525, AT1G42680, AT1G43171,
AT1G43630, AT1G43665, AT1G43765, AT1G44020, AT1G44085, AT1G44094, AT1G44125, AT1G44820, AT1G44990, AT1G45110, AT1G45231, AT1G45236, AT1G45238, AT1G45248, AT1G45332, AT1G45403, AT1G46840, AT1G46984, AT1G47389, AT1G47450, AT1G47470, AT1G47485, AT1G47497, AT1G47540, AT1G47570,
AT1G47578, AT1G47610, AT1G47800, AT1G47830, AT1G47900, AT1G48040, AT1G48170, AT1G48230, AT1G48400, AT1G48450, AT1G48460, AT1G48530, AT1G48540, AT1G48590, AT1G48610, AT1G48670, AT1G48730, AT1G48830, AT1G48840, AT1G49015, AT1G49170, AT1G49180, AT1G49280, AT1G49380, AT1G49450,
AT1G49470, AT1G49475, AT1G49490, AT1G49560, AT1G49580, AT1G49590, AT1G49700, AT1G49730, AT1G49870, AT1G49990, AT1G50000, AT1G50070, AT1G50510, AT1G50670, AT1G50680, AT1G50720, AT1G50750, AT1G50760, AT1G50770, AT1G50780, AT1G50910, AT1G50954, AT1G51000, AT1G51030, AT1G51035,
AT1G51055, AT1G51130, AT1G51210, AT1G51300, AT1G51310, AT1G51350, AT1G51355, AT1G51380, AT1G51410, AT1G51430, AT1G51520, AT1G51530, AT1G51550, AT1G51570, AT1G51580, AT1G51745, AT1G51770, AT1G51860, AT1G51910, AT1G51913, AT1G51915, AT1G52155, AT1G52180, AT1G52315, AT1G52415,
AT1G52450, AT1G52540, AT1G52620, AT1G52630, AT1G52660, AT1G52770, AT1G52820, AT1G52825, AT1G52855, AT1G52860, AT1G52870, AT1G52905, AT1G52910, AT1G52930, AT1G53100, AT1G53110, AT1G53200, AT1G53210, AT1G53530, AT1G53550, AT1G53633, AT1G53645, AT1G53780, AT1G53935, AT1G53950,
AT1G53980, AT1G54020, AT1G54095, AT1G54215, AT1G54240, AT1G54290, AT1G54300, AT1G54410, AT1G54420, AT1G54530, AT1G54550, AT1G54700, AT1G54720, AT1G54790, AT1G54920, AT1G55030, AT1G55040, AT1G55070, AT1G55090, AT1G55160, AT1G55290, AT1G55360, AT1G55365, AT1G55625, AT1G55690,
AT1G55700, AT1G55750, AT1G55770, AT1G55820, AT1G55830, AT1G55930, AT1G56045, AT1G56345, AT1G56350, AT1G56385, AT1G56540, AT1G56610, AT1G56690, AT1G57580, AT1G57600, AT1G57610, AT1G57613, AT1G57660, AT1G57906, AT1G58007, AT1G58060, AT1G58070, AT1G58242, AT1G58245, AT1G58248,
AT1G58280, AT1G58320, AT1G58420, AT1G58460, AT1G58590, AT1G59675, AT1G59780, AT1G59790, AT1G59835, AT1G59960, AT1G59970, AT1G60000, AT1G60010, AT1G60070, AT1G60360, AT1G60370, AT1G60525, AT1G60545, AT1G60580, AT1G60610, AT1G60840, AT1G60913, AT1G60995, AT1G61080, AT1G61105,
AT1G61180, AT1G61200, AT1G61230, AT1G61240, AT1G61353, AT1G61420, AT1G61590, AT1G61600, AT1G61770, AT1G61780, AT1G61795, AT1G61890, AT1G61900, AT1G61920, AT1G61960, AT1G61970, AT1G61980, AT1G62050, AT1G62120, AT1G62170, AT1G62190, AT1G62225, AT1G62301, AT1G62305, AT1G62333,
AT1G62410, AT1G62530, AT1G62680, AT1G62780, AT1G62840, AT1G62850, AT1G62914, AT1G62970, AT1G62981, AT1G63070, AT1G63080, AT1G63100, AT1G63110, AT1G63230, AT1G63350, AT1G63480, AT1G63600, AT1G63660, AT1G63770, AT1G63790, AT1G63820, AT1G63830, AT1G63850, AT1G63855, AT1G63870,
AT1G64050, AT1G64255, AT1G64260, AT1G64360, AT1G64370, AT1G64405, AT1G64420, AT1G64430, AT1G64583, AT1G64590, AT1G64610, AT1G64628, AT1G64650, AT1G64680, AT1G64760, AT1G64830, AT1G64840, AT1G65010, AT1G65020, AT1G65030, AT1G65032, AT1G65070, AT1G65080, AT1G65190, AT1G65200,
AT1G65210, AT1G65220, AT1G65570, AT1G65710, AT1G65810, AT1G65830, AT1G65990, AT1G66000, AT1G66080, AT1G66090, AT1G66100, AT1G66110, AT1G66180, AT1G66210, AT1G66220, AT1G66245, AT1G66310, AT1G66345, AT1G66420, AT1G66430, AT1G66450, AT1G66460, AT1G66480, AT1G66530, AT1G66620,
AT1G66810, AT1G66820, AT1G66870, AT1G67035, AT1G67148, AT1G67180, AT1G67340, AT1G67390, AT1G67400, AT1G67410, AT1G67420, AT1G67430, AT1G67520, AT1G67530, AT1G67540, AT1G67570, AT1G67590, AT1G67635, AT1G67640, AT1G67670, AT1G67700, AT1G67820, AT1G67855, AT1G68070, AT1G68080,
AT1G68110, AT1G68200, AT1G68238, AT1G68250, AT1G68410, AT1G68420, AT1G68470, AT1G68490, AT1G68526, AT1G68630, AT1G68650, AT1G68660, AT1G68780, AT1G68875, AT1G68950, AT1G68960, AT1G69130, AT1G69150, AT1G69210, AT1G69350, AT1G69400, AT1G69485, AT1G69526, AT1G69710, AT1G69760,
AT1G69800, AT1G69818, AT1G69900, AT1G69990, AT1G70000, AT1G70030, AT1G70130, AT1G70190, AT1G70209, AT1G70220, AT1G70340, AT1G70430, AT1G70640, AT1G70650, AT1G70720, AT1G70810, AT1G70949, AT1G70990, AT1G71000, AT1G71110, AT1G71180, AT1G71250, AT1G71360, AT1G71420, AT1G71430,
AT1G71450, AT1G71690, AT1G71760, AT1G71840, AT1G71900, AT1G71970, AT1G72070, AT1G72110, AT1G72120, AT1G72130, AT1G72141, AT1G72160, AT1G72170, AT1G72250, AT1G72270, AT1G72420, AT1G72500, AT1G72530, AT1G72620, AT1G72660, AT1G72690, AT1G72720, AT1G72820, AT1G72840, AT1G72850,
AT1G72880, AT1G72900, AT1G72950, AT1G73040, AT1G73050, AT1G73090, AT1G73160, AT1G73325, AT1G73380, AT1G73430, AT1G73470, AT1G73600, AT1G73602, AT1G73740, AT1G73750, AT1G73760, AT1G73770, AT1G73890, AT1G73900, AT1G73920, AT1G73930, AT1G73970, AT1G73980, AT1G74060, AT1G74070,
AT1G74150, AT1G74205, AT1G74240, AT1G74250, AT1G74330, AT1G74350, AT1G74370, AT1G74390, AT1G74458, AT1G74460, AT1G74470, AT1G74530, AT1G74630, AT1G74770, AT1G74780, AT1G74870, AT1G74875, AT1G74910, AT1G74929, AT1G74990, AT1G75090, AT1G75163, AT1G75166, AT1G75180, AT1G75190,
AT1G75360, AT1G75388, AT1G75400, AT1G75510, AT1G75550, AT1G75580, AT1G75600, AT1G75670, AT1G75710, AT1G75770, AT1G75800, AT1G75880, AT1G76010, AT1G76020, AT1G76065, AT1G76070, AT1G76120, AT1G76185, AT1G76210, AT1G76370, AT1G76440, AT1G76450, AT1G76550, AT1G76600, AT1G76630,
AT1G76670, AT1G76770, AT1G76780, AT1G76880, AT1G76910, AT1G76980, AT1G77060, AT1G77100, AT1G77170, AT1G77190, AT1G77230, AT1G77250, AT1G77280, AT1G77405, AT1G77500, AT1G77520, AT1G77580, AT1G77600, AT1G77620, AT1G77655, AT1G77660, AT1G77680, AT1G77682, AT1G77770, AT1G77855,
AT1G77880, AT1G77885, AT1G77960, AT1G77992, AT1G78010, AT1G78030, AT1G78070, AT1G78110, AT1G78250, AT1G78310, AT1G78420, AT1G78450, AT1G78520, AT1G78750, AT1G78890, AT1G78895, AT1G78922, AT1G78930, AT1G78990, AT1G79010, AT1G79060, AT1G79160, AT1G79190, AT1G79470, AT1G79540,
AT1G79640, AT1G79720, AT1G80120, AT1G80280, AT1G80320, AT1G80360, AT1G80380, AT1G80400, AT1G80440, AT1G80510, AT1G80530, AT1G80630, AT1G80640, AT1G80780, AT1G80910, AT1G80970, AT2G01023, AT2G01090, AT2G01175, AT2G01240, AT2G01250, AT2G01300, AT2G01330, AT2G01790, AT2G01800,
AT2G01920, AT2G02023, AT2G02026, AT2G02050, AT2G02061, AT2G02370, AT2G02498, AT2G02510, AT2G02515, AT2G02600, AT2G02610, AT2G02720, AT2G02730, AT2G03000, AT2G03010, AT2G03110, AT2G03130, AT2G03140, AT2G03200, AT2G03250, AT2G03300, AT2G03350, AT2G03370, AT2G03380, AT2G03430,
AT2G03560, AT2G03610, AT2G03630, AT2G03740, AT2G03821, AT2G03850, AT2G03980, AT2G04020, AT2G04046, AT2G04070, AT2G04080, AT2G04220, AT2G04300, AT2G04495, AT2G04520, AT2G04570, AT2G04620, AT2G04700, AT2G04740, AT2G04800, AT2G04810, AT2G04840, AT2G04930, AT2G05160, AT2G05185,
AT2G05220, AT2G05752, AT2G05755, AT2G05760, AT2G05812, AT2G05910, AT2G05920, AT2G06090, AT2G07170, AT2G10550, AT2G10602, AT2G10950, AT2G10970, AT2G10975, AT2G11270, AT2G11522, AT2G12400, AT2G12461, AT2G12900, AT2G13350, AT2G13422, AT2G13430, AT2G13665, AT2G13960, AT2G14045,
AT2G14080, AT2G14095, AT2G14110, AT2G14115, AT2G14290, AT2G14460, AT2G14500, AT2G14520, AT2G14710, AT2G14760, AT2G14810, AT2G14846, AT2G14860, AT2G14870, AT2G15128, AT2G15130, AT2G15220, AT2G15240, AT2G15260, AT2G15270, AT2G15340, AT2G15555, AT2G15560, AT2G15580, AT2G15630,
AT2G15695, AT2G15730, AT2G15760, AT2G15860, AT2G16005, AT2G16270, AT2G16360, AT2G16380, AT2G16520, AT2G16575, AT2G16870, AT2G16955, AT2G16960, AT2G16990, AT2G17000, AT2G17020, AT2G17030, AT2G17033, AT2G17036, AT2G17060, AT2G17110, AT2G17140, AT2G17170, AT2G17190, AT2G17210,
AT2G17540, AT2G17600, AT2G17630, AT2G17695, AT2G17710, AT2G17723, AT2G17740, AT2G17845, AT2G17860, AT2G17880, AT2G17990, AT2G18162, AT2G18200, AT2G18310, AT2G18320, AT2G18340, AT2G18480, AT2G18600, AT2G18810, AT2G18830, AT2G18840, AT2G18860, AT2G18876, AT2G18917, AT2G18940,
AT2G19000, AT2G19150, AT2G19160, AT2G19220, AT2G19300, AT2G19320, AT2G19380, AT2G19385, AT2G19460, AT2G19650, AT2G19680, AT2G19730, AT2G19750, AT2G19790, AT2G19850, AT2G19890, AT2G19980, AT2G20050, AT2G20110, AT2G20150, AT2G20250, AT2G20330, AT2G20350, AT2G20420, AT2G20470,
AT2G20562, AT2G20595, AT2G20597, AT2G20720, AT2G21080, AT2G21237, AT2G21380, AT2G21385, AT2G21430, AT2G21440, AT2G21500, AT2G21520, AT2G21530, AT2G21930, AT2G21960, AT2G21990, AT2G22070, AT2G22110, AT2G22120, AT2G22370, AT2G22380, AT2G22520, AT2G22600, AT2G22610, AT2G22795,
AT2G22805, AT2G22880, AT2G22940, AT2G22941, AT2G23020, AT2G23067, AT2G23070, AT2G23160, AT2G23270, AT2G23450, AT2G23680, AT2G23690, AT2G23830, AT2G23834, AT2G23890, AT2G23910, AT2G23945, AT2G23970, AT2G24140, AT2G24170, AT2G24310, AT2G24320, AT2G24340, AT2G24460, AT2G24600,
AT2G24615, AT2G24617, AT2G24645, AT2G24696, AT2G24700, AT2G24830, AT2G24834, AT2G24960, AT2G25010, AT2G25150, AT2G25185, AT2G25200, AT2G25270, AT2G25280, AT2G25310, AT2G25409, AT2G25420, AT2G25430, AT2G25482, AT2G25520, AT2G25605, AT2G25650, AT2G25697, AT2G25735, AT2G25737,
AT2G25770, AT2G25780, AT2G25950, AT2G26030, AT2G26050, AT2G26240, AT2G26355, AT2G26360, AT2G26370, AT2G26380, AT2G26620, AT2G26790, AT2G26850, AT2G26860, AT2G27180, AT2G27200, AT2G27229, AT2G27310, AT2G27340, AT2G27420, AT2G27560, AT2G27570, AT2G27660, AT2G27680, AT2G27780,
AT2G27790, AT2G27830, AT2G27900, AT2G28040, AT2G28130, AT2G28140, AT2G28330, AT2G28410, AT2G28450, AT2G28460, AT2G28540, AT2G28570, AT2G28580, AT2G28600, AT2G28620, AT2G28625, AT2G28710, AT2G28725, AT2G28730, AT2G28755, AT2G28870, AT2G28920, AT2G28940, AT2G29020, AT2G29030,
AT2G29340, AT2G29430, AT2G29452, AT2G29590, AT2G29600, AT2G29790, AT2G29800, AT2G29820, AT2G29970, AT2G30000, AT2G30020, AT2G30090, AT2G30150, AT2G30230, AT2G30380, AT2G30430, AT2G30505, AT2G30530, AT2G30620, AT2G30630, AT2G30670, AT2G30680, AT2G30740, AT2G31018, AT2G31110,
AT2G31218, AT2G31550, AT2G31560, AT2G31590, AT2G31670, AT2G31700, AT2G31725, AT2G31730, AT2G31800, AT2G31810, AT2G31820, AT2G31981, AT2G32000, AT2G32090, AT2G32160, AT2G32170, AT2G32190, AT2G32340, AT2G32350, AT2G32430, AT2G32487, AT2G32630, AT2G32645, AT2G32785, AT2G32788,
AT2G32840, AT2G32880, AT2G32885, AT2G32905, AT2G33000, AT2G33006, AT2G33010, AT2G33051, AT2G33140, AT2G33190, AT2G33250, AT2G33255, AT2G33280, AT2G33300, AT2G33350, AT2G33360, AT2G33370, AT2G33390, AT2G33510, AT2G33520, AT2G33550, AT2G33660, AT2G33847, AT2G33850, AT2G33855,
AT2G33960, AT2G33970, AT2G34010, AT2G34030, AT2G34170, AT2G34186, AT2G34190, AT2G34320, AT2G34350, AT2G34370, AT2G34590, AT2G34740, AT2G34950, AT2G34970, AT2G35130, AT2G35208, AT2G35290, AT2G35345, AT2G35384, AT2G35387, AT2G35420, AT2G35450, AT2G35900, AT2G35910, AT2G35920,
AT2G36210, AT2G36261, AT2G36430, AT2G36470, AT2G36480, AT2G36485, AT2G36500, AT2G36560, AT2G36570, AT2G36720, AT2G36724, AT2G36730, AT2G36780, AT2G36792, AT2G36885, AT2G36980, AT2G37020, AT2G37030, AT2G37070, AT2G37110, AT2G37130, AT2G37140, AT2G37240, AT2G37362, AT2G37470,
AT2G37478, AT2G37480, AT2G37500, AT2G37555, AT2G37585, AT2G37600, AT2G37610, AT2G37650, AT2G37730, AT2G37750, AT2G37810, AT2G37870, AT2G37900, AT2G37960, AT2G37980, AT2G37990, AT2G38030, AT2G38090, AT2G38100, AT2G38330, AT2G38370, AT2G38480, AT2G38500, AT2G38550, AT2G38695,
AT2G38740, AT2G38780, AT2G38823, AT2G38890, AT2G38920, AT2G38995, AT2G39000, AT2G39270, AT2G39360, AT2G39430, AT2G39490, AT2G39500, AT2G39540, AT2G39620, AT2G39650, AT2G39670, AT2G39725, AT2G39750, AT2G39782, AT2G39865, AT2G39870, AT2G40004, AT2G40010, AT2G40020, AT2G40081,
AT2G40110, AT2G40116, AT2G40205, AT2G40230, AT2G40250, AT2G40290, AT2G40310, AT2G40350, AT2G40420, AT2G40450, AT2G40650, AT2G40660, AT2G40815, AT2G40920, AT2G40935, AT2G41040, AT2G41050, AT2G41060, AT2G41170, AT2G41360, AT2G41410, AT2G41415, AT2G41480, AT2G41550, AT2G41600,
AT2G41610, AT2G41640, AT2G41670, AT2G41830, AT2G41905, AT2G41970, AT2G42020, AT2G42030, AT2G42060, AT2G42150, AT2G42180, AT2G42190, AT2G42310, AT2G42330, AT2G42340, AT2G42350, AT2G42390, AT2G42450, AT2G42460, AT2G42730, AT2G42750, AT2G42760, AT2G42900, AT2G42920, AT2G42990,
AT2G43090, AT2G43110, AT2G43120, AT2G43137, AT2G43138, AT2G43180, AT2G43220, AT2G43235, AT2G43240, AT2G43250, AT2G43260, AT2G43261, AT2G43270, AT2G43300, AT2G43310, AT2G43340, AT2G43440, AT2G43445, AT2G43490, AT2G43530, AT2G43560, AT2G43580, AT2G43590, AT2G43700, AT2G43720,
AT2G43745, AT2G43800, AT2G43850, AT2G43870, AT2G43871, AT2G43890, AT2G44130, AT2G44198, AT2G44200, AT2G44230, AT2G44250, AT2G44410, AT2G44430, AT2G44510, AT2G44530, AT2G44578, AT2G44600, AT2G44630, AT2G44660, AT2G44700, AT2G44710, AT2G44735, AT2G44920, AT2G44930, AT2G44995,
AT2G45040, AT2G45120, AT2G45161, AT2G45315, AT2G45403, AT2G45406, AT2G45412, AT2G45434, AT2G45600, AT2G45610, AT2G45620, AT2G45670, AT2G45685, AT2G45730, AT2G45750, AT2G45780, AT2G45810, AT2G45850, AT2G45860, AT2G45870, AT2G45910, AT2G46060, AT2G46220, AT2G46308, AT2G46375,
AT2G46420, AT2G46490, AT2G46520, AT2G46600, AT2G46735, AT2G46787, AT2G46915, AT2G47115, AT2G47280, AT2G47320, AT2G47500, AT2G47530, AT2G47540, AT2G47610, AT2G47630, AT2G47640, AT2G47670, AT2G47710, AT2G47720, AT2G47780, AT2G47790, AT2G47830, AT2G47970, AT2G48130, AT3G01010,
AT3G01015, AT3G01175, AT3G01185, AT3G01230, AT3G01260, AT3G01270, AT3G01300, AT3G01311, AT3G01322, AT3G01325, AT3G01410, AT3G01430, AT3G01435, AT3G01450, AT3G01513, AT3G01710, AT3G01790, AT3G01800, AT3G01820, AT3G01830, AT3G01960, AT3G02010, AT3G02100, AT3G02120, AT3G02125,
AT3G02160, AT3G02190, AT3G02200, AT3G02220, AT3G02250, AT3G02280, AT3G02290, AT3G02330, AT3G02335, AT3G02340, AT3G02420, AT3G02555, AT3G02560, AT3G02640, AT3G02645, AT3G02650, AT3G02670, AT3G02740, AT3G02840, AT3G02860, AT3G02890, AT3G02930, AT3G03040, AT3G03140, AT3G03272,
AT3G03320, AT3G03370, AT3G03430, AT3G03580, AT3G03626, AT3G03680, AT3G03870, AT3G03890, AT3G03920, AT3G03930, AT3G04040, AT3G04140, AT3G04150, AT3G04170, AT3G04190, AT3G04220, AT3G04300, AT3G04360, AT3G04440, AT3G04500, AT3G04590, AT3G04700, AT3G04930, AT3G04960, AT3G04990,
AT3G05130, AT3G05152, AT3G05155, AT3G05165, AT3G05193, AT3G05230, AT3G05260, AT3G05300, AT3G05390, AT3G05400, AT3G05440, AT3G05450, AT3G05600, AT3G05602, AT3G05610, AT3G05670, AT3G05746, AT3G05810, AT3G05905, AT3G05920, AT3G05936, AT3G05990, AT3G06105, AT3G06142, AT3G06170
